NLRP3 (Homo sapiens): relations recorded in curated interaction databases

NLRP3 interacts with ABRAXAS2 (BioGRID) [PMID 30787184]; ABTB2 (BioGRID) [PMID 36936774]; ANAPC10 (BioGRID) [PMID 34407203]; AP3B1 (IntAct/BioGRID) [PMID 26496610]; ARHGAP17 (BioGRID) [PMID 26344197]; ARIH2 (BioGRID) [PMID 29021376]; ATP1B3 (BioGRID) [PMID 30653357]; BRCC3 (BioGRID) [PMID 30787184, 31866999, 32941940, 34615873]; BTRC (BioGRID) [PMID 33976226]; CALR (IntAct) [PMID 32814053]; CARD8 (IntAct/HPRD) [PMID 15030775, 28137891]; CASP1 (BioGRID) [PMID 34431717]; CASP8 (BioGRID) [PMID 30182366]; CBLB (BioGRID) [PMID 31999304]; CBX3 (IntAct/BioGRID) [PMID 26496610]; CBX5 (IntAct/BioGRID) [PMID 26496610]; CCDC86 (IntAct/BioGRID) [PMID 26496610]; COPS7A (IntAct/BioGRID) [PMID 26496610]; CSNK1A1 (BioGRID) [PMID 34615873]; CUL1 (BioGRID) [PMID 30653357]; CUL3 (BioGRID) [PMID 36936774]; CUL4A (BioGRID) [PMID 30945288]; CUL4B (BioGRID) [PMID 30945288]; DHX33 (BioGRID) [PMID 25172487]; DLST (IntAct) [PMID 32814053].
NLRP3 interacts with DMAP1 (IntAct/BioGRID) [PMID 26496610]; DNAJA2 (IntAct/BioGRID) [PMID 26496610]; DTX3L (BioGRID) [PMID 36706922]; EIF2AK2 (IntAct/DIP) [PMID 22801494]; EIF3F (BioGRID) [PMID 33243234]; FAF1 (BioGRID) [PMID 17046979]; FBXL2 (BioGRID) [PMID 26037928]; FBXL6 (IntAct/BioGRID) [PMID 26496610]; FBXO28 (IntAct/BioGRID) [PMID 26496610]; FEM1A (IntAct/BioGRID) [PMID 26496610]; GEMIN2 (IntAct/BioGRID) [PMID 26496610]; GPATCH4 (IntAct/BioGRID) [PMID 26496610]; H1-5 (IntAct/BioGRID) [PMID 26496610]; HDAC6 (BioGRID) [PMID 26471297]; HERC5 (BioGRID) [PMID 34147029]; HNRNPC (IntAct/BioGRID) [PMID 26496610]; HSP90AA1 (BioGRID) [PMID 17435760]; HSPD1 (IntAct/BioGRID) [PMID 30021884]; IL1B (BioGRID) [PMID 32597834]; KIAA2013 (IntAct/BioGRID) [PMID 26496610]; LAMTOR1 (BioGRID) [PMID 36444797]; LTBP4 (IntAct/BioGRID) [PMID 26496610]; LUC7L (IntAct/BioGRID) [PMID 26496610]; LUC7L3 (IntAct/BioGRID) [PMID 26496610]; MAP1LC3A (IntAct) [PMID 22286270].
NLRP3 interacts with MARCHF7 (BioGRID) [PMID 25594175]; MARK4 (BioGRID) [PMID 28656979, 31167564]; MAVS (IntAct/DIP) [PMID 23582325, 26494172]; MCFD2 (BioGRID) [PMID 26344197]; MEFV (BioGRID) [PMID 26347139]; MTCH1 (IntAct/BioGRID) [PMID 26496610]; NECTIN3 (IntAct/BioGRID) [PMID 26496610]; NEK7 (IntAct/DIP/BioGRID) [PMID 26814970, 31189953, 31762063, 31866999, 32814053, 33460751 and 2 more]; NLRC4 (BIND/BioGRID) [PMID 15107016]; NLRP5 (IntAct/BioGRID) [PMID 26496610]; P2RY2 (BioGRID) [PMID 31553908]; PCGF5 (IntAct/BioGRID) [PMID 26496610]; PGM1 (BioGRID) [PMID 30653357]; PHF14 (IntAct/BioGRID) [PMID 26496610]; PHRF1 (IntAct/BioGRID) [PMID 26496610]; PRKN (BioGRID) [PMID 33527027, 35654037]; PSMB8 (BioGRID) [PMID 32782149]; PXN (BioGRID) [PMID 33243234]; PYCARD (BIND/IntAct/DIP/BioGRID/HPRD) [PMID 11786556, 15020601, 19158675, 24630722, 28229991, 30182366 and 9 more]; RBBP7 (IntAct/BioGRID) [PMID 26496610]; RBX1 (BioGRID) [PMID 30653357]; RNF125 (BioGRID) [PMID 31999304]; SH3BP1 (BioGRID) [PMID 26344197]; SMARCA5 (IntAct/BioGRID) [PMID 26496610]; SNRPB (IntAct/BioGRID) [PMID 26496610].
NLRP3 interacts with SPAST (IntAct/BioGRID) [PMID 26496610]; SPOP (BioGRID) [PMID 35081502]; SQSTM1 (BioGRID) [PMID 32003754]; SRC (BioGRID) [PMID 31553908]; STAMBP (BioGRID) [PMID 32003754, 33253913]; STUB1 (BioGRID) [PMID 25594175]; SUGT1 (BioGRID) [PMID 17435760]; SYK (IntAct) [PMID 25605870]; TGOLN2 (IntAct) [PMID 31231549]; TOP1 (IntAct/BioGRID) [PMID 26496610]; TRIM24 (BioGRID) [PMID 33724611]; TRIM28 (BioGRID) [PMID 34373456]; TRIM31 (BioGRID) [PMID 27929086, 32323100, 32716108]; TRIM40 (BioGRID) [PMID 34763147]; TRIM50 (BioGRID) [PMID 36178239]; TRIM65 (BioGRID) [PMID 34512673]; TXNIP (BioGRID) [PMID 28326454, 30833078, 36316968]; UBR5 (BioGRID) [PMID 25594175]; ULK1 (BioGRID) [PMID 26347139]; UQCRQ (IntAct/BioGRID) [PMID 26496610]; URB1 (IntAct/BioGRID) [PMID 26496610]; USP13 (BioGRID) [PMID 33243234]; USP30 (BioGRID) [PMID 34883112]; USP5 (BioGRID) [PMID 34486483]; USP50 (BioGRID) [PMID 28094437].
NLRP3 interacts with VDR (BioGRID) [PMID 31866999]; YBX3 (IntAct/BioGRID) [PMID 26496610]; ZC3H8 (IntAct/BioGRID) [PMID 26496610].
NLRP3 is in a complex with CARD8 (CORUM) [PMID 15030775]; CASP1 (IntAct/CORUM) [PMID 10567338, 14681455, 15030775, 20007570, 20303873, 22258606 and 7 more]; PYCARD (IntAct/CORUM) [PMID 10567338, 14681455, 15030775, 20007570, 20303873, 22258606 and 7 more].